microRNA set: Ccne2
Species: Rattus norvegicus
Database: miEAA, miRTarBase mature

microRNAs (1):
- rno-miR-34a-5p
